ADCY9
Homo sapiens, miEAA, NPInter mature

microRNAs (23):
- hsa-miR-24-2-5p
- hsa-miR-193a-3p
- hsa-miR-3074-3p
- hsa-miR-331-3p
- hsa-miR-541-3p
- hsa-miR-654-3p
- hsa-miR-744-3p
- hsa-miR-378a-3p
- hsa-miR-193b-3p
- hsa-miR-422a
- hsa-miR-609
- hsa-miR-10b-3p
- hsa-miR-877-3p
- hsa-miR-92a-1-5p
- hsa-miR-4271
- hsa-miR-33b-3p
- hsa-miR-595
- hsa-miR-2110
- hsa-miR-570-3p
- hsa-miR-361-3p
- hsa-miR-573
- hsa-miR-885-3p
- hsa-miR-378c
